Organism: Homo sapiens
Source: DisGeNET, curated associations
Class: Disease or Syndrome

Associated genes (36):
- BCS1L (BCS1 ubiquinol-cytochrome c reductase complex chaperone): score 0.30; CLINGEN; 6 papers
- COX10 (cytochrome c oxidase assembly factor heme A:farnesyltransferase COX10): score 0.30; CLINGEN; 7 papers
- COX15 (cytochrome c oxidase assembly factor COX15): score 0.30; CLINGEN; 6 papers
- NDUFA1 (NADH:ubiquinone oxidoreductase subunit A1): score 0.30; CLINGEN; 10 papers
- NDUFA2 (NADH:ubiquinone oxidoreductase subunit A2): score 0.30; CLINGEN; 9 papers
- NDUFA9 (NADH:ubiquinone oxidoreductase subunit A9): score 0.30; CLINGEN; 5 papers
- NDUFA10 (NADH:ubiquinone oxidoreductase subunit A10): score 0.30; CLINGEN; 5 papers
- NDUFS1 (NADH:ubiquinone oxidoreductase core subunit S1): score 0.30; CLINGEN; 12 papers
- NDUFS3 (NADH:ubiquinone oxidoreductase core subunit S3): score 0.30; CLINGEN; 10 papers
- NDUFV1 (NADH:ubiquinone oxidoreductase core subunit V1): score 0.30; CLINGEN; 10 papers
- NDUFS4 (NADH:ubiquinone oxidoreductase subunit S4): score 0.30; CLINGEN; 12 papers
- NDUFS8 (NADH:ubiquinone oxidoreductase core subunit S8): score 0.30; CLINGEN; 9 papers
- NDUFV2 (NADH:ubiquinone oxidoreductase core subunit V2): score 0.30; CLINGEN; 2 papers
- PDHA1 (pyruvate dehydrogenase E1 subunit alpha 1): score 0.30; CLINGEN; 8 papers
- SDHA (succinate dehydrogenase complex flavoprotein subunit A): score 0.30; CLINGEN; 8 papers
- SURF1 (SURF1 cytochrome c oxidase assembly factor): score 0.30; CLINGEN; 9 papers
- SUCLG1 (succinate-CoA ligase GDP/ADP-forming subunit alpha): score 0.30; CLINGEN; 9 papers
- SUCLA2 (succinate-CoA ligase ADP-forming subunit beta): score 0.30; CLINGEN; 13 papers
- SCO2 (synthesis of cytochrome C oxidase 2): score 0.30; CLINGEN; 7 papers
- LRPPRC (leucine rich pentatricopeptide repeat containing): score 0.30; CLINGEN; 8 papers
- FARS2 (phenylalanyl-tRNA synthetase 2, mitochondrial): score 0.30; CLINGEN; 7 papers
- ETHE1 (ETHE1 persulfide dioxygenase): score 0.30; CLINGEN; 10 papers
- UQCRQ (ubiquinol-cytochrome c reductase complex III subunit VII): score 0.30; CLINGEN; 2 papers
- TACO1 (translational activator of cytochrome c oxidase I): score 0.30; CLINGEN; 3 papers
- TTC19 (tetratricopeptide repeat domain 19): score 0.30; CLINGEN; 8 papers
- PTCD3 (pentatricopeptide repeat domain 3): score 0.30; CLINGEN; 3 papers
- FOXRED1 (FAD dependent oxidoreductase domain containing 1): score 0.30; CLINGEN; 6 papers
- IARS2 (isoleucyl-tRNA synthetase 2, mitochondrial): score 0.30; CLINGEN; 4 papers
- NDUFA12 (NADH:ubiquinone oxidoreductase subunit A12): score 0.30; CLINGEN; 3 papers
- NARS2 (asparaginyl-tRNA synthetase 2, mitochondrial): score 0.30; CLINGEN; 2 papers
- SLC19A3 (solute carrier family 19 member 3): score 0.30; CLINGEN; 10 papers
- GFM2 (GTP dependent ribosome recycling factor mitochondrial GFM2): score 0.30; CLINGEN; 4 papers
- GFM1 (G elongation factor mitochondrial 1): score 0.30; CLINGEN; 6 papers
- NDUFS7 (NADH:ubiquinone oxidoreductase core subunit S7): score 0.30; CLINGEN; 7 papers
- PET100 (PET100 cytochrome c oxidase chaperone): score 0.30; CLINGEN; 4 papers
- PET117 (PET117 cytochrome c oxidase chaperone): score 0.30; CLINGEN; 3 papers

Disease: Leigh Syndrome Due To Mitochondrial Complex II Deficiency
UMLS: C1850597
